Organism: Rattus norvegicus
Source: Rat Genome Database disease ontology annotations
Evidence codes: ISO sequence orthology

Genes annotated directly (1):
- Mboat7 (membrane bound acylglycerophosphatidylinositol O-acyltransferase MBOAT7): ISO from OMIM; ISO from ClinVar PMID:25741868

Disease: autosomal recessive intellectual developmental disorder 57
An autosomal recessive intellectual developmental disorder that has material basis in homozygous mutation in the MBOAT7 gene on chromosome 19q13.
Identifier: DOID:0081219
Synonyms: INTELLECTUAL DISABILITY, AUTOSOMAL RECESSIVE 57; Mental Retardation, Autosomal Recessive 57; MRT57
Parent terms: is a autosomal recessive intellectual developmental disorder
